Breast_Xu05_37genes_downE2_MCF7
Homo sapiens, GeneSigDB

TABLE 4. Examples of genes down-regulated by E2 in MCF-7 cells transfected with pcDNA3 1 Expression also decreased by E2 in CON (untransfected) MCF-7 cells.  2 Concordant with published results (see Table 5).

Tissue: Breast
Study organism: Human
Platform: Custom cDNA Array
Source paper: PMID 15637295, Table41

Genes (17):
KTN1, DNTT, KYNU, ASAH1, NUCB2, ACAA2, LAMC1, DPP6, IGFBP3, MAOA, PMP22, NFE2L2, THBS1, IFIT1, SP100, KCNJ8, PBX1
